regulation of protein targeting to membrane
Sus scrofa, Gene Ontology annotations

Any process that modulates the frequency, rate or extent of the process of directing proteins towards a membrane, usually using signals contained within the protein.

Identifier: GO:0090313
Parent terms: is a regulation of cellular localization; is a regulation of protein targeting
Regulates: regulates protein targeting to membrane
Child terms with annotated genes: positive regulation of protein targeting to membrane (9); negative regulation of protein targeting to membrane (1)
Aspect: biological process
Evidence codes: IBA biological aspect of ancestor; IEA electronic annotation

Genes annotated directly (2):
- ITGB1BP1 (integrin subunit beta 1 binding protein 1): involved in, IEA
- LOC110257570: involved in, IBA

Further genes annotated to more specific terms (10):
KCNB1 TCAF1 ERBB2 CIB1 MFF FYN DMTN CEMIP MIEF2 STOM
